# Crohn's Disease

Organism: Homo sapiens
Source: Enrichr library Elsevier Pathway Collection
Set type: genes taking part in a curated pathway
Resource: http://www.transgene.ru/disease-pathways/

Genes (56):
- ATG12 (autophagy related 12)
- ATG16L1 (autophagy related 16 like 1)
- CARD9 (caspase recruitment domain family member 9)
- CASP1 (caspase 1)
- CD14 (CD14 molecule)
- CD4 (CD4 molecule)
- DEFA5 (defensin alpha 5)
- DEFA6 (defensin alpha 6)
- ERAP2 (endoplasmic reticulum aminopeptidase 2)
- ERN1 (endoplasmic reticulum to nucleus signaling 1)
- IFNB1 (interferon beta 1)
- IFNG (interferon gamma)
- IKBKE (inhibitor of nuclear factor kappa B kinase subunit epsilon)
- IKBKG (inhibitor of nuclear factor kappa B kinase regulatory subunit gamma)
- IL10 (interleukin 10)
- IL12A (interleukin 12A)
- IL1B (interleukin 1 beta)
- IL6 (interleukin 6)
- IRAK1 (interleukin 1 receptor associated kinase 1)
- IRAK3 (interleukin 1 receptor associated kinase 3)
- IRAK4 (interleukin 1 receptor associated kinase 4)
- IRF3 (interferon regulatory factor 3)
- IRF4 (interferon regulatory factor 4)
- IRGM (immunity related GTPase M)
- ITLN1 (intelectin 1)
- LRRK2 (leucine rich repeat kinase 2)
- MAP1LC3B (microtubule associated protein 1 light chain 3 beta)
- MAP3K7 (mitogen-activated protein kinase kinase kinase 7)
- MAVS (mitochondrial antiviral signaling protein)
- MUC1 (mucin 1, cell surface associated)
- MYD88 (MYD88 innate immune signal transduction adaptor)
- NFKBIA (NFKB inhibitor alpha)
- NLRP3 (NLR family pyrin domain containing 3)
- NOD2 (nucleotide binding oligomerization domain containing 2)
- PYCARD (PYD and CARD domain containing)
- RIPK2 (receptor interacting serine/threonine kinase 2)
- STAT3 (signal transducer and activator of transcription 3)
- TBK1 (TANK binding kinase 1)
- TCF7L2 (transcription factor 7 like 2)
- TGFB1 (transforming growth factor beta 1)
- TICAM1 (TIR domain containing adaptor molecule 1)
- TICAM2 (TIR domain containing adaptor molecule 2)
- TIRAP (TIR domain containing adaptor protein)
- TLR2 (toll like receptor 2)
- TLR3 (toll like receptor 3)
- TLR4 (toll like receptor 4)
- TNF (tumor necrosis factor)
- TNFRSF1A (TNF receptor superfamily member 1A)
- TNFSF10 (TNF superfamily member 10)
- TNFSF11 (TNF superfamily member 11)
- TRADD (TNFRSF1A associated via death domain)
- TRAF2 (TNF receptor associated factor 2)
- TRAF3 (TNF receptor associated factor 3)
- TRAF6 (TNF receptor associated factor 6)
- UBE2L3 (ubiquitin conjugating enzyme E2 L3)
- VAMP3 (vesicle associated membrane protein 3)
